Organism: Drosophila melanogaster
Source: FlyBase phenotype annotations (phenotypic class, or the anatomical structure affected)

Genes whose perturbation gives this phenotype (4):
- dnc (dunce): Pde4<dnc-1> PMID:11487650
- drl (derailed): drl<R343> PMID:19369566
- Drl-2 (Derailed 2): Drl-2<E124> PMID:19369566
- Wnt5 (Wnt oncogene analog 5): Wnt5<D7> PMID:19369566

Further genes annotated to more specific terms (30):
- acj6 (abnormal chemosensory jump 6)
- Atg1 (Autophagy-related 1)
- Bacc (Bacchus)
- CadN (Cadherin-N)
- Chi (Chip)
- ct (cut)
- dati (datilografo)
- dock (dreadlocks)
- drpr (draper)
- Dscam1 (Down syndrome cell adhesion molecule 1)
- FoxP (Forkhead box P)
- fru (fruitless)
- gig (gigas)
- GluClalpha (Glutamate-gated chloride channel subunit alpha)
- Ir64a (Ionotropic receptor 64a)
- Ir76b (Ionotropic receptor 76b)
- kug (kugelei)
- lwr (lesswright)
- lz (lozenge)
- mam (mastermind)
- msi (musashi)
- nub (nubbin)
- Prosap (prosap)
- robo2 (roundabout 2)
- robo3 (roundabout 3)
- Sumo (Small ubiquitin like modifier)
- TkR99D (Tachykinin-like receptor at 99D)
- tup (tailup)
- velo (veloren)
- vvl (ventral veins lacking)

Phenotype: glomerulus
Roundish subunit structure of synaptic neuropil, often ensheathed by glial lamellae and reflecting the terminal arborization domain(s) of one or more neurons.
Identifier: FBbt:00005386
Parent terms: is a synaptic neuropil subdomain
Child terms with annotated genes: optic glomerulus (1); antennal lobe glomerulus (30); larval mushroom body calyx glomerulus (1)
